Cell type: Ascending vasa recta cell, Kidney
Species: Homo sapiens
Database: CellMarker 2.0
Papers: How Many Cell Types Are in the Kidney and What Do They Do. Annual review of physiology 2021 (PMID 34843404)
Tissue: Kidney
Condition: normal

Marker genes (3):
- FXYD2 (FXYD domain containing ion transport regulator 2): review (PMID 34843404)
- FXYD6 (FXYD domain containing ion transport regulator 6): review (PMID 34843404)
- IGFBP7 (insulin like growth factor binding protein 7): review (PMID 34843404)
